Set: GOBP_NEGATIVE_REGULATION_OF_PROTEIN_SECRETION
Species: Mus musculus
Database: MSigDB 2026.2.Mm, GO biological process
Description: negative regulation of protein secretion
Exact source: GO:0050709

Members (98):
- Abcc8 (ATP-binding cassette, sub-family C member 8)
- Acvr1c (activin A receptor, type IC)
- Adra2a (adrenergic receptor, alpha 2a)
- Adtrp (androgen dependent TFPI regulating protein)
- Anxa1 (annexin A1)
- Anxa5 (annexin A5)
- Apoe (apolipoprotein E)
- Ccn3 (cellular communication network factor 3)
- Cd200 (CD200 molecule)
- Chga (chromogranin A)
- Crhr2 (corticotropin releasing hormone receptor 2)
- Cyp51 (cytochrome P450, family 51)
- Dph3 (diphthamine biosynthesis 3)
- Drd2 (dopamine receptor D2)
- Drd3 (dopamine receptor D3)
- Drd4 (dopamine receptor D4)
- Eny2 (ENY2 transcription and export complex 2 subunit)
- Epha5 (Eph receptor A5)
- Erp29 (endoplasmic reticulum protein 29)
- F2r (coagulation factor II thrombin receptor)
- Fam3d (FAM3 metabolism regulating signaling molecule D)
- Fkbp1b (FK506 binding protein 1b)
- Foxo1 (forkhead box O1)
- Frmd4a (FERM domain containing 4A)
- Ghrl (ghrelin)
- Ghsr (growth hormone secretagogue receptor)
- Gnao1 (guanine nucleotide binding protein, alpha O)
- Gnaz (guanine nucleotide binding protein, alpha z subunit)
- Hadh (hydroxyacyl-Coenzyme A dehydrogenase)
- Hdac1 (histone deacetylase 1)
- Hmgcr (3-hydroxy-3-methylglutaryl-Coenzyme A reductase)
- Idh2 (isocitrate dehydrogenase 2 (NADP+), mitochondrial)
- Idua (iduronidase, alpha-L)
- Ifnb1 (interferon beta 1, fibroblast)
- Il12a (interleukin 12a)
- Il12b (interleukin 12b)
- Il1b (interleukin 1 beta)
- Inhbb (inhibin beta-B)
- Ins1 (insulin I)
- Ins2 (insulin II)
- Irs1 (insulin receptor substrate 1)
- Jagn1 (jagunal vesicle mediated transporter 1)
- Kcnb1 (potassium voltage gated channel, Shab-related subfamily, member 1)
- Kcnj11 (potassium inwardly rectifying channel, subfamily J, member 11)
- Kcnj6 (potassium inwardly-rectifying channel, subfamily J, member 6)
- Kcnq1 (potassium voltage-gated channel, subfamily Q, member 1)
- Klf7 (Kruppel-like transcription factor 7 (ubiquitous))
- Madd (MAP-kinase activating death domain)
- Map4k4 (mitogen-activated protein kinase kinase kinase kinase 4)
- Midn (midnolin)
- Mtnr1a (melatonin receptor 1A)
- Mtnr1b (melatonin receptor 1B)
- Mup1 (major urinary protein 1)
- Mup11 (major urinary protein 11)
- Mup2 (major urinary protein 2)
- Mup3 (major urinary protein 3)
- Mup4 (major urinary protein 4)
- Mup5 (major urinary protein 5)
- Ndufaf2 (NADH:ubiquinone oxidoreductase complex assembly factor 2)
- Neo1 (neogenin)
- Nmu (neuromedin U)
- Nmur1 (neuromedin U receptor 1)
- Nos1 (nitric oxide synthase 1, neuronal)
- Npff (neuropeptide FF-amide peptide precursor)
- Nr1h3 (nuclear receptor subfamily 1, group H, member 3)
- Oprm1 (opioid receptor, mu 1)
- Pde1c (phosphodiesterase 1C)
- Pde3b (phosphodiesterase 3B, cGMP-inhibited)
- Pde4c (phosphodiesterase 4C, cAMP specific)
- Pde8b (phosphodiesterase 8B)
- Pfkl (phosphofructokinase, liver, B-type)
- Pim3 (Pim3, proto-oncogene, serine/threonine kinase)
- Ppp3ca (protein phosphatase 3, catalytic subunit, alpha isoform)
- Prkn (parkin RBR E3 ubiquitin protein ligase)
- Psmd9 (proteasome (prosome, macropain) 26S subunit, non-ATPase, 9)
- Ptger3 (prostaglandin E receptor 3 (subtype EP3))
- Ptpmt1 (protein tyrosine phosphatase, mitochondrial 1)
- Ptpn11 (protein tyrosine phosphatase, non-receptor type 11)
- Rab11fip1 (RAB11 family interacting protein 1 (class I))
- Rab11fip3 (RAB11 family interacting protein 3 (class II))
- Rab11fip5 (RAB11 family interacting protein 5 (class I))
- Rest (RE1-silencing transcription factor)
- Rhbdf1 (rhomboid 5 homolog 1)
- Rhbdf2 (rhomboid 5 homolog 2)
- Rptor (regulatory associated protein of MTOR, complex 1)
- Rsad2 (radical S-adenosyl methionine domain containing 2)
- Sergef (secretion regulating guanine nucleotide exchange factor)
- Sirt4 (sirtuin 4)
- Srcin1 (SRC kinase signaling inhibitor 1)
- Srebf1 (sterol regulatory element binding transcription factor 1)
- Srrm3 (serine/arginine repetitive matrix 3)
- Stxbp5l (syntaxin binding protein 5-like)
- Syt4 (synaptotagmin IV)
- Sytl4 (synaptotagmin-like 4)
- Tbc1d1 (TBC1 domain family, member 1)
- Ucp2 (uncoupling protein 2 (mitochondrial, proton carrier))
- Uts2 (urotensin 2)
- Vsnl1 (visinin-like 1)
